PR INTERVAL IN TRIPANOSOMA CRUZI SEROPOSITIVITY
Homo sapiens, Enrichr library GWAS Catalog 2025

Set type: genes mapped to variants associated with a trait
Resource: https://www.ebi.ac.uk/gwas

Genes (15):
DYSF, HSPB8, KIF13B, CNTN6, RUNDC3B, COL1A2, ASIC2, C1QTNF7, P3H4, WIPF2, RAP1GAP2, YES1, TJAP1, ABCB5, THBD
